Diastematomyelia
Homo sapiens, Harmonizome dataset DisGeNET Gene-Disease Associations

Link: https://www.disgenet.org/browser/0/1/0/C0011999
Set type: disease
Association: gene-disease associations curated from genetic association studies
Measurement: genetic association by data aggregation from genome-wide association and other genetic association studies

Genes (28):
BHMT, CCL2, CECR2, CSF2, CYP1A2, FOLR1, FOLR2, FUZ, GHRL, GLI3, GRHL3, IFNG, INS, MTHFD1, MTHFR, NAT2, NPY1R, PAX3, PRSS8, PYY, RRM1, SKI, SPINT2, TBXT, VANGL1,
VANGL2, ZIC2, ZIC5
